Organism: Homo sapiens
Source: miEAA, NPInter precursor

microRNAs (2):
hsa-mir-107, hsa-mir-98

microRNA set: RP4-785G19.2
